# ABprpppppa

Organism: Caenorhabditis elegans
Source: Alliance of Genome Resources curated wild-type expression

embryonic cell

Genes expressed here (5):
- egl-18 (Putative transcription factor egl-18): (Nematoda Life Stage, in situ reporter) PMID:11532911
- elt-6 (Transcription factor elt-6): (Nematoda Life Stage, in situ reporter) PMID:11532911
- mab-5 (Homeobox protein mab-5): (Nematoda Life Stage, in situ reporter) PMID:1363090
- pal-1 (Homeobox protein pal-1): (Nematoda Life Stage, immunohistochemistry) PMID:11133155
- ten-1 (EGF-like domain-containing protein;Teneurin-1;Tox-GHH domain-containing protein): (Nematoda Life Stage, in situ reporter) PMID:15936327

Identifier: WBbt:0006663
Parent terms: is a embryonic cell
